# abnormal female genitalia morphology

Organism: Mus musculus
Source: Mouse Genome Informatics, Mammalian Phenotype annotations of single-gene genotypes
Further genes annotated only to more specific terms: 760

any structural anomaly of the feminine organs of reproduction or generation, external or internal

Genes whose perturbation gives this phenotype (2):
- Lhfpl2 (lipoma HMGIC fusion partner-like 2): Lhfpl2<vgim>/Lhfpl2<vgim>
- Mzb1 (marginal zone B and B1 cell-specific protein 1): Mzb1<em1(IMPC)Ccpcz>/Mzb1<em1(IMPC)Ccpcz>

Identifier: MP:0009208
Synonyms: abnormal female genitals; abnormal female organa genitalia; abnormal feminine genital organs
Parent terms: is a abnormal female reproductive system morphology
Child terms with annotated genes: abnormal external female genitalia morphology (18); abnormal internal female genitalia morphology (755)
